PMC8052633 F2
Homo sapiens, Enrichr library PFOCR Pathways 2023

Study: PMC8052633
Set type: genes read from a pathway figure of a published paper
Resource: https://pfocr.wikipathways.org/

Genes (9):
- BRCA1 (BRCA1 DNA repair associated)
- ULK1 (unc-51 like autophagy activating kinase 1)
- RAD51 (RAD51 recombinase)
- ATM (ATM serine/threonine kinase)
- PARP1 (poly(ADP-ribose) polymerase 1)
- BNIP3 (BCL2 interacting protein 3)
- BCL2 (BCL2 apoptosis regulator)
- RNF168 (ring finger protein 168)
- MTOR (mechanistic target of rapamycin kinase)
